Phenotype: pheromone production: decreased (A-factor)
Species: Saccharomyces cerevisiae S288C
Database: Saccharomyces Genome Database phenotype annotations
Parent terms: is a pheromone production: decreased

Genes whose perturbation gives this phenotype (6):
- SIR3 (chromatin-silencing protein SIR3): conditional, classical genetics, elevated temperature (34°C), levels are 1-2% that of wild type cells PMID:6993497
- SIR4 (chromatin-silencing protein SIR4): conditional, classical genetics, elevated temperature (34°C), levels are 1-2% that of wild type cells PMID:6993497
- STE11 (mitogen-activated protein kinase kinase kinase STE11): conditional, classical genetics, elevated temperature (34°C), levels are 10-60% those of wild type cells PMID:6993497
- STE12 (homeodomain family transcription factor STE12): conditional, classical genetics, elevated temperature (34°C), levels are 10-60% those of wild type cells PMID:6993497
- STE5 (Ste5p): conditional, classical genetics, elevated temperature (34°C), levels are 10-60% those of wild type cells PMID:6993497
- STE7 (mitogen-activated protein kinase kinase STE7): conditional, classical genetics, elevated temperature (34°C), levels are 10-60% those of wild type cells PMID:6993497
